Organism: Rattus norvegicus
Source: miEAA, miRWalk GO mature

microRNAs (1):
- rno-miR-214-3p

microRNA set: GO0006094 gluconeogenesis
